ZFP281-18757296-E14-MOUSE
Mus musculus (genes given as human orthologs), Harmonizome dataset ChEA Transcription Factor Binding Site Profiles

Study: PMID:18757296
Set type: transcription factor binding site profile
Association: gene-transcription factor binding site profile associations from low-throughput or high-throughput transcription factor functional studies
Measurement: association by data aggregation

Genes (1865):
MSH6 SLC25A36 WDR6 ATG2A GPRC5C BTRC NAT14 RBM14 TSKU BCL7A C12orf57 RBBP7 C1QL4 SYNJ2 JARID2 GLTP DYRK2 ARF3 GRM4 UBAP2 PRRC2B NECTIN4 IGF2BP3 ARHGAP35 GABARAPL2
PODXL PKM PPP1R3B HTR6 GPR21 TPM3 CEP41 SP4 FOXH1 RHOF MAT2A TXLNG STC2 SIX5 POGLUT2 ARHGEF2 EEF1A2 FAM13B CHST15 SPACA9 SPARC PIAS1 CNIH2 RAB5B SLC31A2
FLOT1 GDAP1L1 BRD2 CHCHD7 ABTB2 LBX1 MLLT6 MPI NANS KLHL25 DTX1 CAMTA2 STMN3 GJA9 ZNF768 CASTOR3P NSUN4 KCP HOMEZ SLC2A9 FBXO27 FOXO4 DDIT4 GDF5 SLC9A6
HDAC11 LAP3 CHRD NECTIN2 NCKAP5L RASGRP4 CDYL2 DRAXIN RCAN1 CEMIP2 OGFR SLC6A9 RIIAD1 TIMP3 TSPAN31 MAGI3 POLR1G ERGIC1 CD99L2 RCOR2 MKRN1 COPS2 PDCD1 PPP3CA PURG
ABI2 SPTSSB IER5L FOXN4 LSM11 MAP2K7 ABR HLF SMAD7 ARHGEF25 KDM3A NLGN3 PTPN12 PHLDA2 FCGRT LRP5 EIF4A2 LGALS7 AGO1 CAMK2D NEO1 THBS3 MEG3 UBAP1 CLIC5
SLFN5 MYBPC2 MYLIP SPRY2 ERAS LOC101928991 USP11 IFITM2 YPEL4 SRRM4 RAP2C CKS1B CDX1 HDAC5 CCDC83 TMEM160 MMP23B MAP1B SLC6A13 HERPUD1 PRPS2 IRX3 CTF1 YRDC MYC
C11orf86 KHNYN APOC1 CTPS2 NOCT CDKN2A CPXM1 ELOC MBD2 CPZ GLUL ELOVL6 CAPZB RENBP RABGAP1 HMBOX1 SEPTIN4 CELF3 SMG8 THRAP3 CASS4 CCND1 MYPOP PODNL1 SUSD4
RORC EP300 SMIM7 F5 SEZ6L2 PBX2 FKBP4 CPNE5 KPNA3 RAB30 SLC44A1 DMRTC2 CTDSP1 USP22 PLEKHA4 FKBP10 TUBA4B SHROOM4 TSPAN11 SREBF2 FLJ22184 FGF10 MMD2 AP4B1 PCBP2
COL6A2 SRSF10 CDH3 NCK2 COL2A1 ITGAL PIANP NFYC DLGAP3 CEP85 MMP14 GPD2 ELMO3 GFRA1 PIAS3 GARS1 HTR5A CTXN1 USPL1 MYL2 PLAUR DCSTAMP COPG1 MASP2 PLK3
MIER1 ENO1 TUBA3C SUZ12 EN2 MAPK8IP2 IKBKE PEDS1 ZBTB7B POU5F1 SOCS5 MEF2D ACAP1 TTK HPS5 MIP SGTB HNRNPD PRRG2 CALM2 RIN1 GNB1 ARL4C AK1 ABCF2
PKP3 RNF6 IL17B SASH1 LIMD2 SLC25A23 BMP4 BCAT2 MDFIC DDX50 KLC2 HTR1A TPBG MAP3K12 CD151 MATR3 GSK3B ESPN TMEM88 STRM CYP4X1 HSPA9 RAB1A ABTB3 MCF2L
CCDC102A NOG H4C9 PNCK HCFC1R1 RTN3 PTRH2 CAPG FBXL9P FAH REEP2 PADI3 UBE2J2 DUSP4 CHFR HOXB6 HOXA1 FSCN1 SOCS4 PDPN PPM1J APBB1 LHX5 EFHD2 PLEC
MYO3B PNMA3 SERTM1 IGDCC4 LASP1 ZNF358 DCTN5 DDAH2 FBXL14 JPH4 AP1G1 RPL18A DAG1 CXXC4 CNP SH3BGRL3 SOX4 TAF15 NDRG2 BCAP31 PADI1 NAA25 SERPINE1 RYR1 ARHGEF10L
BCAM KRT19 HCK RWDD3 FGD2 SRC PCBP4 ADISSP FUNDC1 PAGR1 GAS1 FUT9 TUBB DLL3 HOXB3 H1-8 RUMY1 ICAM1 SCRT1 FKBP11 PYGB DENND6B CAPN1 TIMM44 WDR77
HR RAI1 SLC46A3 EN1 SMARCC2 PSORS1C2 TFE3 GSDMD ZNF771 TCF3 SYN1 TIAM1 EPHB4 FHOD1 LRTM2 OTUB1 DIDO1 PHF12 CDH23 ZNF281 GYPC IDH3B DPP10 ZFHX2 B4GALT3
FGFR2 PKN3 TAF9B TLX1 NOVA2 AMMECR1L SNAI1 COL1A1 SAMTOR FOXP4 RBPMS CSK CRIP1 FJX1 GAP43 ANKRD6 ACADVL KSR2 RAB17 TAMALIN ACTB BEX3 EMB CRIP2 DES
PPP1R9B SIM1 ZFP3 UBAP2L TNRC18 MYL11 DRC8 ADIPOR2 COL25A1 NDUFV3 SKAP2 PLEKHG5 MYBPH RAB43 ARC GRIP1 INTS6 FUT7 THY1 MICOS13 VGF MAP4K4 ZNF444 EPHA2 EPO
TIMM10B PRIMPOL ACIN1 TMEM39B PHACTR1 GPC1 AQP11 PFN1 MYH10 RSBN1 VEGFA JPH3 NF1 LEF1 ORC4 AFMID EWSR1 AFF4 ESRP1 MPP2 FBXO44 PHKG2 ZNF513 CACHD1 SMARCD1
TCEAL5 NCF1 SPESP1 NRXN2 PDGFC SLC35E4 USP9X SMARCA1 AFF3 RPS10 DAB1 LONP2 UCP2 LAMB1 GTF3C1 MYO7A SET ACOT13 TAGLN2 KATNB1 PDGFA AAMP RCHY1 RC3H1 NOSTRIN
FZD7 KDM6B SBSN SFN PTPRS GOT2 PHF23 NRP1 RALGPS2 SNCA PIGP VCF1 TIMM22 UBE2L3 APOE DUSP6 C22orf15 HSP90AA1 CRYBA2 YTHDF3 YWHAG WDR75 HMGN2 NEUROD2 CDK5R2
ENAH AKT1S1 WIPF2 APOBR INO80 BUB1B KCTD13 CIBAR2 TRPS1 RNASEL CSRNP1 ADAMTS1 CPSF4L HUNK SDC4 SOCS3 KLF16 QSOX1 GGNBP2 PRR3 FOXF2 ARF4 UBE2H EEF1A1 REM2
ALAD SLC26A1 FKBP2 NOTCH3 BCAR1 PRKAG2 LRWD1 RASSF7 PABPC4 ATAD2 TUBB4A FGR C1orf210 PCSK2 PLA2G10 DAP3 CFAP100 KCNH2 GATA3 ASGR1 MTCH1 NEUROG2 COA7 GRHL2 FBLN1
SOX12 LARP7 SH3BP4 NKAIN4 FCHSD2 GNMT ARHGEF15 TOB1 CMTM3 NXNL1 GRSF1 SHC4 HEMGN SOX2 PAX6 CDCA2 FOXJ1 SLC4A2 GATA2 DSE UQCC2 TPM2 PRKRIP1 TOP2B DDX5
PTCH1 STX4 TADA3 RAB28 TESC PGAP4 ANP32A KCNK13 CTNNB1 MAPK1IP1L MARK4 CLCN6 RAB3IP TAC4 DNMT3B DCAF10 NAB2 EIF5 MT3 SOCS2 PHC1 KLHL7 SUSD3 MSANTD3 STRN
ARX PITPNC1 ITM2C TMEM59L DDX39B NLGN2 H1-0 NUP153 CA14 FBXL5 PTBP1 RNF125 PTCRA PTPRF RIF1 THRA ALKBH2 FBLIM1 AP4S1 GRIN2A CA3 ACAA2 CDKN1A FOXO6 ANK2
STMN2 PMVK NCBP3 HNRNPL SPINDOC KLF2 HAS2 PAFAH1B1 VPREB1 SEMA3F ALPL PTMA RHBDF1 PLTP AVPI1 WDR45 UTP18 WDR13 TRIM56 CAMK2B FYTTD1 MAPKAPK2 ZNF24 HRH3 GJB3
SLC28A1 HES1 ARMCX2 PLXDC2 B3GALT4 WSB1 KCNMB4 FKBP5 MYO18A DMTN RNF112 MAP3K1 PPP5C RBMX CDC42EP5 FASN TMIE VIM CABP7 TEAD2 NCAPH LRRN2 CEP120 ACP6 STX11
ALG2 APEX2 ELAVL2 CBX7 GADD45G GTPBP6 PYCR1 PADI4 HNF1A MED26 TRIM63 ABI3 TMTC3 HNRNPK GUSB PCDH10 TCF25 AHDC1 SRRM2 NRROS C14orf119 NDUFB4 CD38 ZBTB7A SLC25A10
WASF1 HAPLN2 GHR PTGIS MAGI1 OTX2 CRYBB3 SMOC1 LRCH4 VAT1 CDKN2D RUSC1 OTX1 CTSD SNRPA IRF2BPL PTK7 PAX5 RPL23A CLDN4 EXOSC10 RFC1 GPR173 VSIR TRIM32
OAZ2 HSPB1 BCL2L11 SRRT KHDRBS1 LAMC2 TGFBR3 KRT18 GPC2 PCDHGC4 AGPAT4 DPYSL5 PHF13 SLC38A4 STYXL2 HES5 KCNB1 R3HDM1 SHFL CRTC1 DCAF1 RTN2 CRKL LRRC42 YWHAH
SVIL IER2 PTGER4 EMILIN1 TMEM42 CLDN6 PAK5 NHERF1 BCL11B KLHL32 RHOB AKAP8 DLL1 MMP9 ETV1 ATXN10 SYT8 TMEM222 FAM131A ZNF629 WSB2 MYBL2 GEMIN7 INAVA FMN1
PPFIBP1 ZNF687 NCOR2 JUNB PAFAH1B3 CD52 TMEM35A SNX12 SLC5A11 HDAC8 ESRP2 DYNLT3 BHLHE40 THNSL2 MLEC INO80C CBX1 MAPK4 TRIM33 DDIT3 HMGA2 TXNIP TMEM165 ARID3A VANGL1
VDAC1 TUBB2B PIK3R3 SLC2A3 VSNL1 WWOX WWTR1 NEFM ING1 RPRM NAGS IFFO2 IGF2BP1 SLC39A11 PHF21A SIX4 GBX2 PFKM SLC25A12 USP46 RUNDC3A SLC29A1 LPP RHPN2 CAMKV
PSMG1 ZFP36 SMURF1 PARVG ARHGEF40 B4GALT1 TMEM37 CLDN3 ZMYND8 MSX2 ADGRG1 MSH5 CHD9 UNC93B1 SEPTIN3 MLLT11 GORASP1 SPAG7 KCNC3 MTMR4 MMP15 TRAF4 FTL SUSD6 MAP7D1
RDH5 PBX1 ADI1 CAND2 PIGT RTN1 TCL1A KCNC2 HNRNPDL RNF32 BCL6B PPDPF G2E3 CCDC174 MSI1 VASP NHSL1 TMEM38B ELFN1 COX20 PGRMC1 ZBTB26 SENP1 SHOC2 GMIP
COX11 CACNB1 NDUFAB1 SFXN1 MDM4 DNAJB12 STX1A ZFHX3 JUND GPD1L NFATC1 DPF1 LATS2 PPCS IGSF21 GLI1 TNFRSF4 TBC1D1 CIRBP WNT2B PCGF2 BIN1 MYL7 MKX CADM4
TLE5 C8orf76 ALKBH5 SKIL ADAM19 NFIC RBPJL QPRT SH3BP1 TUBA1C CSRP1 PPP1R1B CIMAP2 KCNJ3 GPR35 PAICS XKR5 PTPRVP SLC35G6 FAM53C MOS PCIF1 FABP5 MSRB2 CDIPT
BMP7 SLITRK5 KIAA0319L KIF1A STK35 NR4A1 PTER RAB20 PSMC1 CRMP1 VAMP8 FUS RBPJ ARHGEF19 PEG10 YIPF5 SLC6A7 SPEG ADAM1B ZYG11B LIN37 ATP2A1 ERCC1 TST NMNAT2
RCOR1 ESRRA UBE2B BDNF TBCK SLC27A1 RINL ADAMTS10 HCRTR1 TSC1 CACNA1G NRSN2 NKX2-8 HSPA12A G0S2 PPP1R14A POLD3 GNAS TREX1 ZFP36L2 TAF12 ZBTB37 SNAP29 SLC12A5 MMP25
PAX2 PACSIN1 CTIF HPS1 CYSRT1 POLR3E LZTS3 TTLL4 HOXC12 G3BP2 ST3GAL2 SOX21 ARHGAP27 DOK1 EIF4EBP1 INPPL1 MIDN MED1 GAS2 PLCB2 FBXL19 SLC2A4 CPNE9 UBC AQP3
ZFPM2 ZNF585A SERTAD3 LRFN1 RAD9A LEFTY2 BLTP2 HNRNPR GNG13 IGSF9 EGR1 SYNC KRTCAP3 WFDC2 RHOG SLC45A3 SSBP3 TBL1X GSTP1 PPP2R5B FIGN HAND2 GRIK5 TMEM26 HMGA1
DNAAF3 NEFL TRIM28 GPR19 RELL2 SSBP4 ACADS RPIA HMG20A CACNA2D2 UBE2C TUB HSP90AB1 MOGAT2 DBX1 CXADR STX5 ADCY8 UPP1 RYBP CCDC9B TEKTIP1 PWWP2B RNF2 CREB3L4
IRF1 ARHGDIG MYCN COTL1 RPS6KA1 SELENOH MMP17 PPM1A NOL4 NUFIP2 NEDD4 TIMD4 PIK3R1 MPZL1 RAB13 DUSP1 SHKBP1 SOX11 RAP1GDS1 ATF6B WFS1 ELAVL3 MAPK7 RAB1B ASXL1
PNPLA6 HOXC9 DCDC2 BCL9L CD63 TNFAIP6 NOTCH4 PPP1R14B ITIH4 E2F4 CDH1 FOLR1 NKX2-2 FAF2 RSPO4 NXPH3 NTF3 TGFB1 KDM2B TNPO2 CCDC124 TRADD RTN4RL2 SPRED3 COL18A1
AHCYL2 JUP LZTS2 SETD1B CCNL2 TPP1 EPHA10 RAB4B SCD5 HSPB2 INSR NTN3 DTL CDK19 SLC6A6 PRKAR1A SHF DCUN1D4 LSM12 ZIC5 SEMA6A RTKN NFAM1 POGZ C5orf47
HM13 OAS1 KANK1 DOP1B PDIA3 ZFYVE1 FEV RHOBTB3 FGD1 TMEM135 PHLDA3 MIB2 CUTA ORAI3 CACNA1H SEMA4A HSPA8 KRTCAP2 DEF6 DCAF8 ZNF446 SLC35D3 HSD17B11 PALM SVOPL
RIGI MAN1A2 SENP3 MID1IP1 SELENOM ZNF692 GDF3 RPTOR TMEM263 PCDH8 FAM53B FABP3 MAGEB3 MSC TNFRSF10B FUT8 SMPDL3B ETV2 ADH5 SLC18A3 FOXD1 UBE4B DMPK C8orf82 DEDD
PRMT8 SLC41A1 KAT2A PCMTD2 P3H3 FGF4 C8orf58 ITPKC GTF2I EIF4E2 KCNIP2 SLC25A39 PFDN1 DZIP1L NRTN TOB2 ATXN1 CSNK1A1 UBE2G1 NMU KAT2B NABP2 GPX7 DYNC1LI2 KLF9
PDLIM4 SYNGR3 ICOS CITED2 MAPRE3 FNDC11 SPSB2 ELF1 MOG TBKBP1 DLL4 FA2H DCAF5 ATP7B C9orf50 PDE4C PIP4P2 HELLS WNT10A TRIM8 E2F3 NUP50 POU2F1 UCK2 PIM1
NXPH4 INPP5F CDC42EP4 FRAS1 PAIP2 NPC1 KLHL4 SESN2 ZNF467 HMX3 EFNA1 TBX3 NEURL1 DACH1 PARD6B PACSIN3 ZSCAN2 ALMS1 MAPK11 KLK11 MAP6 SLC16A11 PBXIP1 CRLF1 YWHAE
SLC2A10 TRIM35 GRIA3 TFRC COPS3 PLEKHG2 EFNA4 GGNBP1 LUC7L2 BIRC3 FERMT2 PLA2G12A COL5A3 RNF41 NUMBL CERK RNF214 HSD17B14 TNFSF12 EPOP PCOLCE EGR3 RELN MSN STARD6
GUCA2A SETD5 F11R RND1 HK2 TOPORS HELZ ASTN1 HUWE1 IRX2 TIAL1 NFATC4 STAT6 TLX2 HROB CASQ2 ACSL5 PRICKLE3 TRIM52 DLGAP4 RFFL TMEM143 CST3 RBP1 CDKN1C
RASSF5 XPO1 LRRC46 DDX6 YWHAZ GDPD5 SLC4A3 YBX2 TMEM203 STMN1 UBLCP1 ZNF628 UGP2 FBXW11 HSD11B2 IGSF3 HDAC1 TCEA3 NDRG4 KDM5B MORF4L1 PPP1R15A EPHA6 ID2 KCND1
GRHL3 CLTC HPCA ARHGEF4 SLC7A9 XKR7 KPNB1 MSX1 PLEKHB1 UBE2I GMFG WWC2 GAD1 TMEM229A DUT LDLRAD4 BMERB1 RASGRP2 PDGFRA PSENEN GJB5 TLK1 SLC29A4 CACNG4 DPYSL2
CASK RAMAC INHBB ADAM15 ROR1 UNCX ZNF219 TNNC1 JAM2 ORMDL3 APBB3 LDB1 ERBB3 CAPN5 CTSG PCDH7 SNRNP70 SLC16A6 IDH1 B4GALT5 YPEL5 CYBA RIMS2 IGFBP2 TMEM125
NAA80 ZNF710 CADM1 ARID4B TCEAL8 SLC3A2 BHMT2 DUSP16 FZD10 TRIP10 HIC1 CDC42SE1 SYT3 RFWD3 SDC1 AEBP2 UTP11 HIVEP2 SP1 ACLY H2AZ1 TLE1 C1QTNF5 MAGED1 GSE1
TCEAL9 MLXIPL BNIP3 CDK4 UBE2R2 MFN2 UNC13A PDLIM3 ZFTRAF1 MBD6 ZC3H11A FXYD6 TBCC OVOL2 TCF7L2 ZFP1 MYL6B PPP1CC SALL4 UBE2D3 PLEKHA2 TMEM121B TSSC4 BAZ1B EGR2
UBE2D2 ATXN7L2 GAB1 RAB10 CBS SLC52A3 GPR162 BRIP1 CCDC106 VPS26B ERC1 CSDE1 TNFRSF12A NPDC1 AAMDC NTN1 JADE2 TMEM9 GPAT3 ZMYND19 AFG1L TMEFF1 SBK1 SGCB RGMA
ONECUT3 WNT3 PGGHG SELENOV FBXO6 CGGBP1 RIMOC1 FAM168A FBXO15 FOXD3 AJUBA SLC25A22 LRRC8C CUL1 MYO10 SYT14 HAS3 AP1S1 TMEM63B MXI1 ASB7 ITGA5 FADS2 STAT3 GRINA
NCKAP5 RPRD1B MNX1 OLFML3 PKDCC DENND4A SMC1B IGFBP5 DLAT SRSF1 GABRA3 ING2 PPFIA3 PCM1 ID3 SULF2 TLE3 CDK9 IL2RG FAM131B LRRN4 UBB UNC119 RBBP4 TAS1R1
ZFTA RALGDS ARID5B TMEM50A EIF1 ZNF367 ZMYM2 STAMBPL1 RBM38 SATB2 CFL1 BTBD17 FAIM2 CYB5B STARD10 TTBK1 EPB42 PTGS2 CCND3 PLCB3 WDR26 PRKACA NAPA LETM2 TMEM127
SH3PXD2A STXBP2 ZNF275 DAXX IRX5 TFG FXYD7 PLCXD1 ASCL2 SLCO4C1 CBARP SYPL2 GPD1 CBX8 DBP CD37 ENKD1 DNAJB5 COX6B2 KRAS MLLT10 SNRPD3 SF1 MPC2 CRLF3
ZSWIM9 RNF5 KLHL9 EGFL7 FGF11 DNMT3L ENTREP3 ACTR1B TRIM27 EHMT2 TMEM131L CTR9 CNOT4 ZFP36L1 BMF NME8 CLN3 DMRT1 ETV6 PARK7 ST13 FIGNL1 OPHN1 LIN28A CRIPTO
TFAP2A SIN3A PTH2 TRIM25 SON PRPF40A ITGA3 PIH1D1 SCAMP5 S100PBP TSC22D4 PODN CLEC11A FXR2 CPT1C PSD4 DUSP26 TGIF1 ECEL1 SMNDC1 OGA ARHGDIA RBM39 SHC1 U2AF2
SCUBE3 MTA3 SRF NR4A2 MFGE8 GCLM WFIKKN2 SNAP47 TGIF2 RNF138 TGFBR1 RIC8B OLIG2 TUBB3 S1PR2 ATP1A3 TSPAN4 HES7 RBX1 KLK13 CHTF8 C3orf62 YAP1 ANXA9 EMX1
SRSF2 BCL3 EIF5A CAVIN3 ZNF704 MED21 ABCE1 DDX31 HOXB1 CASKIN2 JUN BCLAF1 ARHGAP39 ADGRB2 SLC25A4 SPDEF USP49 TCF4 CRABP2 TFAP4 SP7 HIC2 SLC39A1 TSC22D1 EIF4A1
SLC6A8 SEC14L1 POLR2A SCFD2 MRC2 ECE1 LIMK1 PDE9A HDAC2 REL UHRF1 FAM117A TFAP2C PRPF40B PRMT1 MAFA BDH2 FAM120C CLSTN3 STAC2 SHMT2 DLK1 LDOC1 HBP1 DYNLL2
NR2F1 BNC1 ASIC4 ZIC3 DGKZ NCS1 ITIH5 LDHB GLRX KLHDC3 MC5R ENO2 ATP10D MRPL23 MCTP2 SERPINH1 PATZ1 TBL1XR1 COL5A1 RFX7 HDGF PTPN7 PLLP SETDB1 REXO2
DUSP8 CTSL ZDHHC15 SOWAHB PMF1 CCND2 FZD2 CDK16 ULK1 CASP8AP2 MESP1 NPTX1 TRIM46 MSRA PCDH1 TBC1D13 ZNF579 LMTK3 CACNB3 NFIB MTNR1A ITPK1 NKG7 SLC12A9 ILF3
ARHGAP33 ZCCHC3 GALNS LHX1 LRP1 CDK2 MYH7 ATP5MC3 EVX1 HDLBP KDM4A INSM1 HVCN1 SP8 ETV5 NUP62 MME CDKN2AIP ZBED3 SALL1 TP53BP1 PRKCE CMTM8 LRRC23 MDK
UBA3 CDX2 CYLD ARNT NEUROG3 CCN4 BNIPL GABRB2 CAPRIN1 ANAPC5 AMH GIT1 KDM6A OPA3 OSTM1 WLS SCN2B MAST1 ANXA6 ST8SIA3 MNAT1 CCNE2 DKK2 EZH2 ZEB2
GLIPR2 ATXN2 LAMC1 SACK1E TAP2 GFOD1 CARD10 HNRNPH1 LDHA WNT9A SENP7 CDR2 PSMB8 SUMO3 PLP2 MOV10 CALR NOTCH2 RERG NR1H3 LRATD2 ZNF48 ZNF503 TRIM3 TMEM54
ZNF385A LIF KCNQ2 CHCHD10 MKNK2 SMAD4 CHST2 NTF4 RHBDL3 WNK4 CPLX2 BAG6 MAGED2 CHRND IGSF8 GABBR1 GEMIN4 GJA1 GRB7 CCNE1 CBX4 NFKBIL1 NRDC MARCKSL1 RLIM
EBF3 SPRED2 CCDC97 SSRP1 LAMTOR1 RAB6B SETD7 VAMP2 ZMYM3 HNRNPA2B1 SPRN ORC3 LIN28B NIPAL3 CHD4 MXRA8 SETD3 LRRC4B MSI2 ITPKA GCNT2 MGAT1 SNTB2 CTSB TLN1
LARGE1 MTX1 FST RREB1 EPN3 CADM3 RAD23B MCAM PGAP6 SRRM1 SENP8 VRTN CALM3 CAMK1D MIF4GD
